Organism: Homo sapiens
Source: ChEA3 tissue library, prostate
Content: genes co-expressed with the factor in samples of this tissue

Co-expressed genes (300):
PLCH2, COL17A1, KRT6A, TMEM40, PTHLH, CLCA2, A2ML1, KRT6B, IVL, GJB2, CPA4, FGF11, ANGPTL4, ZBED2, GAPDHP51, RP13-313G19.2, KCTD11, RPL7P11, PERP, UBE2WP1, EPGN, ASS1P5, IL20RB, DSG3, RP11-296A18.5,
BET1P1, SCEL, CALML3, BRWD1P1, CTD-2350C19.5, AC004899.3, RP11-109P14.8, TGFA, CDH3, RP4-580O19.2, AC010095.6, RP11-66B24.3, PPP1R2P5, RP11-571E6.1, IGSF3, RP4-724P12.1, RP11-438O11.1, RP11-804M7.2, KHSRPP1, ASS1P6, CCNQP2, TNS4, TMEM154, LAMC2, TGIF1P1,
DNAJA1P5, GJB3, RP11-30M20.1, VPS35P1, FOLR3, AC087499.5, CTD-2347I17.1, RP11-96C23.12, L1CAM, RPL12P47, DNM1P33, NF1P12, XTBD1P1, THUMPD3P1, RP11-252C24.2, ALDH7A1P3, RP11-392C20.1, KRT16P6, CHTF8P1, CCNQP3, PKMP1, IPPKP1, RP1-144F13.4, CCNQP1, CT62,
KRT16P5, ANP32BP3, PRPF38AP1, VTA1P2, RP4-803A2.1, HSP90AB6P, RP11-472F19.1, CYP4F9P, EEF1A1P27, RPS8P6, B3GNT2P1, HNRNPA3P16, CTB-158E9.2, FBLIM1, ARL2BPP2, RP11-352B15.5, SDC1, CDC27P2, EIF3EP1, RP11-265G8.3, MTND5P10, AC079753.5, SLC6A15, CHCHD3P1, CTC-235G5.2,
AK4P6, LAMA3, RP11-344L21.1, RPL19P14, HMGB1P12, EFNB1, RPL21P6, RP11-478H16.1, RP11-85G20.2, RPSAP25, RP3-339A18.3, RP11-267D19.2, SHC1P1, RPS23P7, MEMO1P3, SERINC2, EEF1B2P2, ARL6IP1P1, RPL21P13, RP11-313E4.1, RBMXP1, RPSAP31, RP11-166J22.1, RP11-440K22.1, THAP12P6,
CKS1BP5, COP1P1, CTD-2061E19.1, HNRNPH1P2, RP11-989E6.13, RPL4P3, CTC-398G3.2, COX6CP10, RP11-229A12.2, CTD-2538A21.1, RP13-228J13.8, RP11-293D9.2, NUTF2P7, RP11-417L14.1, RP11-538P18.1, AC108039.1, RP11-92C4.4, HNRNPCP10, RP3-406A7.1, AC009263.2, GNAI2P1, RP5-837J1.1, AF131215.1, SNRPCP8, MRPL2P1,
SUMO1P1, EEF1A1P15, AC092569.2, C1DP2, RP1-146I3.1, RP11-136G2.1, RPS15AP25, RPLP0P6, RPS19P1, RP11-347C18.1, EEF1A1P17, RP11-759L5.2, MTHFD2P3, RP11-444B24.2, RP11-97C18.1, RP11-18B16.1, RP11-388B24.4, MTCO1P35, AC009413.2, RP11-549B18.3, RPSAP28, RPL30P14, UBE2Q2P9, SFN, SNRPGP8,
MSNP1, RPSAP11, RPS8P3, RP1-319M7.2, VEZF1P1, AC068137.13, RP11-28P17.3, PPIL1P1, SLC25A5P8, RP11-641C17.1, RP11-364L4.1, RP11-343B5.1, NPM1P43, RPS17P2, RP3-486I3.4, SEPTIN7P8, ACTG1P21, RP11-543E8.2, RP1-28C20.1, RP11-215P8.1, CKAP2P1, KRTAP19-1, CYCSP48, NPM1P8, AC004920.2,
RP11-561N12.1, RP11-369G6.2, RP11-572M11.2, CTB-85P21.1, PEBP1P2, AC017079.3, PPIAP22, SOX15, RAD23BP2, RANP5, BNC1, NLRP10, RP3-417G15.1, HSP90B2P, HINT1P2, ADGRF4, ALDOAP2, RPS4XP6, RPLP0P11, RP11-429H5.1, RP11-379K17.2, AC079305.5, RP11-396C23.3, RP11-214N15.5, RP3-352A20.1,
RP11-305L7.5, GJB4, ISCA2P1, AC114755.4, NUS1P4, VDAC1P2, PES1P2, RP11-307I14.2, CTD-2122P11.1, RP6-29D12.3, NECAP1P1, RPL7L1P12, CTC-448F2.3, RPL4P4, HNRNPA1P18, LAMB3, RP11-829H16.2, ITGB4, RPL7P5, SAR1AP1, NPM1P52, AC125238.2, AC006445.6, EIF4A1P6, AC099535.4,
EEF1A1P38, RP11-490K7.1, CTD-2620I22.2, ATP6V1E1P1, PABPC1P10, CSNK1A1L, RP11-481K9.4, RPL17P51, COX5BP1, RPL36AP6, RP11-452K20.1, RP11-204K16.1, PFN1P11, SOCS5P5, HS6ST1P1, KRT19, CTA-714B7.4, PKMP2, AC010894.4, EEF1A1P12, TUBB8P6, HNRNPA3P2, PABPC3, PSAT1P2, TOMM20P2,
TUBB8P9, RP11-804H8.5, STRADBP1, PRADC1P1, HNRNPH1P3, NPM1P2, RP1-182O16.1, TCP1P1, RPL29P24, RP11-389O22.4, NPM1P49, PAICSP2, VDAC3P1, CCT5P1, RIOK3P1, RP11-641A6.5, EEF1A1P10, RPLP1P11, RP11-430C1.2, ITGB6, BTF3P9, RP11-51O6.1, RPL17P20, CCT5P2, CYCSP27

Transcription factor: HES2 (hes family bHLH transcription factor 2)
